microRNA set: embryonic organ development (GO:0048568)
Species: Rattus norvegicus
Database: miEAA, GO Annotations indirect mature

microRNAs (7):
- rno-miR-27a-3p
- rno-miR-34a-5p
- rno-miR-200a-3p
- rno-miR-30c-5p
- rno-miR-30a-5p
- rno-miR-181a-5p
- rno-miR-30b-5p
